# mmu04640 Hematopoietic cell lineage

Organism: Mus musculus
Source: miEAA, miRWalk Pathways mature

microRNAs (25):
mmu-miR-324-3p mmu-miR-223-3p mmu-miR-155-5p mmu-miR-221-3p mmu-miR-135b-5p mmu-miR-9-5p mmu-miR-142a-3p mmu-miR-298-5p mmu-miR-758-3p mmu-let-7b-5p mmu-miR-19b-3p mmu-miR-125b-5p mmu-miR-24-3p mmu-miR-149-5p mmu-miR-26a-5p mmu-miR-34b-5p mmu-mir-483 mmu-miR-122-5p mmu-miR-127-3p mmu-miR-494-3p mmu-miR-541-5p mmu-miR-181a-5p mmu-miR-124-3p mmu-miR-222-3p mmu-miR-351-5p
